protein targeting to membrane
Gallus gallus, Gene Ontology annotations

The process of directing proteins towards a membrane, usually using signals contained within the protein.

Identifier: GO:0006612
Synonyms: protein membrane targeting; protein-membrane targeting
Parent terms: is a protein targeting; is a establishment of protein localization to membrane
Child terms with annotated genes: cotranslational protein targeting to membrane (14); post-translational protein targeting to endoplasmic reticulum membrane (7)
Aspect: biological process
Evidence codes: IBA biological aspect of ancestor; IEA electronic annotation

Genes annotated directly: involved in, IBA (22):
ZDHHC14, ZDHHC9, CHM, GOLGA7, VPS37C, LOC100858962, ZDHHC2, NACAD, ZDHHC15, VPS37D, ZDHHC18, VPS37A, ZDHHC4, ZDHHC7, RTP2, ZDHHC12, ANKRD13C, ZDHHC1, ZDHHC23, VPS37B, RABGGTB, ZDHHC22

Genes annotated directly: involved in, IEA (6):
AQP11, EXOC4, MICALL1, MYO1C, NCF1C, RAB3IP

Further genes annotated to more specific terms (18):
- GET4 (golgi to ER traffic protein 4)
- SEC63 (SEC63 homolog, protein translocation regulator)
- SRP14 (signal recognition particle 14)
- SEC61A1 (Sec61 translocon alpha 1 subunit)
- SEC62 (SEC62 homolog, preprotein translocation factor)
- HSPA5 (heat shock 70kDa protein 5 (glucose-regulated protein, 78kDa))
- SRP72 (signal recognition particle 72)
- TRAM1L1 (translocation associated membrane protein 1-like 1)
- SRPRA (SRP receptor alpha subunit)
- SRP9 (signal recognition particle 9)
- SGTB (small glutamine rich tetratricopeptide repeat containing beta)
- SSR3 (signal sequence receptor subunit 3)
- SEC61A2 (Sec61 translocon alpha 2 subunit)
- SRP54 (signal recognition particle 54)
- RN7SL1 (RNA, 7SL, cytoplasmic 1)
- SRP19 (signal recognition particle 19)
- SRP68 (signal recognition particle 68)
- ATG10 (autophagy related 10)
